Relations of Homo sapiens CCNT2 in MSigDB transcription factor motif sets, through Pathway Commons

CCNT2 has its expression controlled by GCM1; IRF1; RUNX1; SP1; TFDP1.